Organism: Mus musculus
Source: miEAA, miRTarBase mature

microRNAs (1):
- mmu-miR-181a-5p

microRNA set: Psap
